Organism: Homo sapiens
Source: ChEA3 tissue library, ovary
Content: genes co-expressed with the factor in samples of this tissue

Co-expressed genes (300):
ZNF513, TSPEAR, ZSWIM4, SH3TC1, SDK2, CICP14, ANKRD20A11P, RIPOR3, ATN1, EFEMP2, FGFRL1, MC1R, RFX1, DNAJC5, ADAM8, LAMA5, PFKL, NOD2, PLXNA1, SLC9A8, ADGRL1, MROH1, RBBP8NL, LCNL1, OSBPL7,
PTPRU, ZSCAN25, DTX2P1, ESPN, PLCH2, EMC10, UTP3, GJC2, SLC12A7, IL4I1, BRD4, CLDN9, PALM3, CACNA2D2, ZNF316, UGT2A1, ACACB, LFNG, ULK1, INF2, SLC2A6, FGD5, LRPAP1, PASK, CHST1,
B4GALT7, PLEKHF1, PRKCZ, COL6A1, RBM38, ADGRE5, TNFRSF25, KCNQ1, ABCA2, P2RY2, SBNO2, PACS2, ANP32CP, ODAD3, SNX21, CC2D1A, CLDN3, ZBTB46, TMEM8B, DIPK1B, CELSR1, CYP26C1, RILPL1, TCHH, TMEM175,
COL6A2, ALS2CL, GAK, JAG2, NAALADL1, SETD1B, COMP, ANO9, SPTBN2, IGSF9B, RP3-465N24.5, RHBDF1, KCNT1, MGAT3, EP400, UCK1, FZD10, IDUA, MOB2, NPEPL1, RUNX1, MCF2L, UNC5B, TMEM88, WDR24,
RP11-382B18.3, FSCN2, ABHD16B, LRP3, AVPR2, TNK2, FBXO44, RPTOR, PLEKHG5, CTD-2105E13.6, TMEM86B, PTGER1, NCDN, TRPV4, PRDM15, MRI1, POM121L9P, ANAPC5, XXCOS-LUCA11.5, MLC1, YJU2B, LMX1B, FOXK1, FOXO6, TNFRSF1A,
SYTL1, MYO9B, SLC26A1, FCGBP, LIMS2, ZIC1, CTD-2192J16.24, CHFR, MIB2, AKT1, NCOR2, PRDM16, TPO, FBLN2, ACTL10, ITGB4, VWA1, TIMM29, PRELID1, TMC5, SNED1, AQP12B, OVOL3, ARID1B, WFS1,
POFUT2, NFIX, AHDC1, NACC1, SLC6A8, CFAP157, LLGL1, SCRN2, SUSD2, MYH14, PNMA6A, PPP1R26P1, RTEL1-TNFRSF6B, WDR6, ELOA3P, MGRN1, TMEM201, ACSF3, ABCD1, NTN3, LRRC71, ALG12, NOTCH1, DGKQ, SPG7,
ZBTB32, SOX13, SLC27A1, ZNF628, PEX10, TSSK1B, PRSS22, AC127070.1, INTS1, HACL2, GRID2IP, OBSCN, MUC5B, CACNA1B, ELMO3, CH507-9B2.1, ABTB1, TSC2, PML, SLC19A1, DIP2A, CLIP3, PRRG2, PCNX3, GPR68,
NEURL2, RP11-83J16.1, FLG, DOK7, TCEA2, LTC4S, RASSF10, LILRB1, PLXNB3, ZBTB45P1, ISLR, RABEP2, ARFRP1, SEMA3F, IRAK2, VPS9D1, MTND5P7, MN1, LRFN3, IRAK1, CRIPAK, MAU2, TMEM39B, PLXNB1, PLXNB2,
ELL, EPS8L1, TOP3B, NXNL1, CD40, ZNF568, GATD3, ZNF71, DSPP, CDK10, MICALL2, MYB, AKAP8L, FAM43A, ADORA2A, ARVCF, NEURL4, MX2, HSPA7, RNF44, EIF3FP1, OSM, ADRA2C, RHCG, MAN2B2,
CLCNKA, PVALEF, ZNF663P, GPR17, ACE, PTPN23, RUNX3, PCDHGA7, PKN1, FNTB, TRMT61A, TTLL10, NUTM2B, ARHGEF17, NECTIN4, P4HTM, H4C14, PARP10, PDZD4, ARHGEF11, PIGQ, NOXA1, PCDH1, ACVR1B, DMPK,
RP11-872D17.8, PCDHA12, DDX43P1, CCDC85C, ZNF75A, RP11-208G20.3, TBCD, SHISAL2A, RHBDF1P1, TTYH3, CASTOR3P, CSKMT, TRIM46, B3GAT1, MAN2A2, AC017081.2, DENND4B, SAMD10, BMPR1AP2, DCAF15, PHF5AP1, ZNF335, PCDHGB9P, PLXND1, TRIOBP

Transcription factor: CASZ1 (castor zinc finger 1)
